GO term: piecemeal microautophagy of the nucleus
Species: Danio rerio
Database: Gene Ontology annotations
Description: Degradation of a cell nucleus by microautophagy.
Identifier: GO:0034727
Synonyms: PMN
Parent terms: is a microautophagy; is a nucleophagy
Aspect: biological process
Evidence codes: IBA biological aspect of ancestor

Genes annotated directly: involved in, IBA (7):
- atg4b (autophagy related 4B, cysteine peptidase)
- atg4da (autophagy related 4D, cysteine peptidase a)
- atg13 (ATG13 autophagy related 13 homolog (S. cerevisiae))
- snx7 (sorting nexin 7)
- atg9b (autophagy related 9B)
- snx30 (sorting nexin family member 30)
- atg5 (ATG5 autophagy related 5 homolog (S. cerevisiae))
